TG(22:0/20:5(5Z,8Z,11Z,14Z,17Z)/24:1(15Z))
Homo sapiens, Harmonizome dataset HMDB Metabolites of Enzymes

Link: http://www.hmdb.ca/metabolites/HMDB46915
Set type: metabolite
Association: protein-metabolite associations by manual literature curation
Measurement: association by literature curation

Genes (34):
APOA1 APOA4 APOA5 APOB APOC3 APOE CD36 CEL CES1 CETP CPT1A CPT1B CPT2 DGAT1 DGAT2 LIPA LIPC LIPE LIPF LIPG LPL MGLL MOGAT1 MOGAT2 MOGAT3
MTTP P4HB PLB1 PNLIP PNLIPRP1 PNLIPRP2 PNPLA3 PNPLA4 SLC27A1
